microRNA set: positive regulation of immune system process
Species: Mus musculus
Database: miEAA, miRPathDB GO Biological process mature

microRNAs (16):
mmu-miR-1224-5p, mmu-miR-135a-5p, mmu-miR-135b-5p, mmu-miR-1948-3p, mmu-miR-1968-5p, mmu-miR-3058-5p, mmu-miR-3077-3p, mmu-miR-328-3p, mmu-miR-335-5p, mmu-miR-369-5p, mmu-miR-378a-3p, mmu-miR-409-3p, mmu-miR-486a-5p, mmu-miR-486b-5p, mmu-miR-493-3p, mmu-miR-673-3p
